positive regulation of dendrite development
Xenopus tropicalis, Gene Ontology annotations

Any process that activates or increases the frequency, rate or extent of dendrite development.

Identifier: GO:1900006
Parent terms: is a positive regulation of neuron projection development; is a regulation of dendrite development; is a positive regulation of developmental process
Regulates: positively regulates dendrite development
Aspect: biological process
Evidence codes: IBA biological aspect of ancestor

Genes annotated directly (1):
- pacsin1 (protein kinase C and casein kinase substrate in neurons 1): involved in, IBA
